# PD084212

Organism: Homo sapiens
Source: Probes & Drugs

Targets (5):
- CYP2C19 (cytochrome P450 family 2 subfamily C member 19): biochemical pActivity 5.7
- CYP2C9 (cytochrome P450 family 2 subfamily C member 9): biochemical pActivity 6.35
- CYP2D6 (cytochrome P450 family 2 subfamily D member 6 (gene/pseudogene)): biochemical pActivity 5.5
- CYP3A4 (cytochrome P450 family 3 subfamily A member 4): biochemical pActivity 6.62
- NAMPT (nicotinamide phosphoribosyltransferase): biochemical pActivity 8.02
